Organism: Drosophila melanogaster
Source: Alliance of Genome Resources curated wild-type expression

Genes expressed here (2):
- Pen (Pendulin): (larval stage, immunohistochemistry) PMID:21151903
- sli (slit): (third instar larval stage, immunohistochemistry) PMID:15525663

Structure: embryonic/larval midline of ventral nerve cord
Region that runs along the medial anterior-posterior axis (midline) of the late embryonic and larval ventral nerve cord. It contains the cell bodies of unpaired neurons.
Identifier: FBbt:00111741
Parent terms: is a midline of ventral nerve cord; part of larval ventral nerve cord
